ZNF283 (zinc finger protein 283)
Homo sapiens, ChEA3 tissue library, hematopoietic

Content: genes co-expressed with the factor in samples of this tissue

Co-expressed genes (300):
CHST6 NPFFR1 HAMP RIMS2 DACT3 ZNF843 SCRG1 P2RX5-TAX1BP3 PRR27 ZNF382 PDE4C SSTR2 MOGAT3 ZBTB8B DRAXIN ADAM29 TLCD2 TSPAN10 PLA2G4C SLC28A2 C5AR2 VSTM4 CA5A GGT6 RBM22P2
PRKN MOBP HMGB1P39 ARHGEF4 SYNPO2L TACC2 PLPP2 TMEM130 HAP1 TSLIG3C CFAP74 S1PR3 TCF23 TMEM134 MPLKIP SLC1A2 AC016712.1 SYP ZNF716 SLC35E3 DENND2A USHBP1 RERG GHR RP11-44F14.1
OPA3 GLB1L3 CA6 KIR3DX1 ZNF713 ABCB5 FAM227A AC110926.4 TYRO3 HINFP FITM2 CFAP92 MYH7B FUT2 AC073065.3 GEMIN6 FBXO27 C3orf70 SULT2A1 SPIRE2 SCN3B MRPS17P1 SLC29A4 FBLIM1 RP11-568K15.1
WTIP LRRC2 COLEC12 BCAS4 STMND1 TFAP4 RFTN2 WNT9B PKD1L2 ACBD7 ZNF519 KSR2 DNAL1 ZNF674 MYO15A KCNK3 ADAMTS4 CPT1C MAST1 C9orf85 SLC1A6 PGBD5 RPLP0P2 SCIN NOS1
PTGIS SAMD5 RPS6P20 GRAMD2A KIF6 RNF207 CCDC40 SLC16A10 ADGRF1 CAMK2B ZNF969P CTRC IQANK1 GREB1 CCDC27 CATSPERG ZNF793 GTF2IRD2 TRPV3 A1BG TERB1 MAGI2 ZNF385C TMEM52B EML1
C2orf92 SLC25A16 SLC51A CFAP221 PRSS27 LGI1 Z97634.3 CD209 CEACAM19 NANOG AGMAT SH2D3A ZDHHC8BP ARPIN MARVELD3 PCDHA5 C2orf80 SLC7A14 RBFOX3 RP11-15G8.1 KCNH6 LRRC36 ONECUT3 VSIG1 ST8SIA1
PIGR FBXO48 FER1L4 SPATA17 MGAT4C ATCAY RP5-961K14.2 RP11-47I22.4 HCAR1 RP11-2I17.1 FFAR2 LRRC74B CTC-281F24.3 RP11-286N22.8 PCDHB1 BNIP3P37 ASGR1 HES2 TNFRSF9 AC012454.4 TRIM73 ZNF483 CTD-2554C21.2 LRRC56 DMC1
NRXN3 GALNT16 FFAR4 RSPH10B2 PSPN RP1-34L19.1 SVOP IYD SLC24A2 POPDC1 RSPH10B IGHVII-28-2 KCTD19 FRMPD1 FLT3LG CYP4F8 MAS1 ZNF774 ANKS4B ITIH5 LRRC74BNL PROM2 RILPL1 DSG3 ATP6V0D2
LRTOMT SLITRK2 DENND2C KB-1980E6.2 WFDC1 ACSM2A ZNF556 PDP2 TMC7 RP11-382D8.5 WDR31 ACOXL YWHAQP5 AC009967.3 CIART MAPT RP11-331G2.6 HERC2P8 HUNK LRRC37A5P RP11-111M22.2 SLC25A34 CHST5 SRGAP3 AC005086.3
AL645728.1 CACNA1A GIPR ZNF554 EMP2 PRR19 CCR4 SIM2 MALL GPR157 INGX PLXNA3 SPATA6L KCNC2 OTUD7B CCDC38 ASPA DMWD PROSER3 ZBTB8A CA14 RGS9 SIGLEC11 MAPK13 OPRD1
DOCK8-AS1 AP4S1 CCNB3P1 DISP2 SERF1A STAC2 SHISA2 CTB-159G17.3 SLC52A1 RP11-58E21.1 BMPR1A RPL15P3 SLC25A42 CYP3A5 KLHL35 SHISA9 PTGR2 GTF2IRD1 LINC03042 CYP1A2 KCNJ6 CDKL5 NMNAT1 MIR9-1HG SLC25A45
ZFP14 NPHP1 RP11-648O15.1 PAAF1 NICN1 AC074019.2 CATSPERB CYP3A43 CLN5 C6orf132 CHRNB4 ZNF114 BORCS8 RP11-354K4.1 F2RL3 RP11-586D19.1 PCDHA4 PTGIR AKR1D1 ADRB3 PPP1R13L AL049794.1 MDS2 GPR83 HERC2P5
